Relations of Homo sapiens PGPEP1 in curated interaction databases, through Pathway Commons

PGPEP1 interacts with AQP1 (IntAct/BioGRID) [PMID 32296183]; GFER (IntAct/BioGRID) [PMID 26186194, 28514442, 33961781]; GTF2I (IntAct/BioGRID) [PMID 26186194, 28514442, 33961781]; HBA1 (IntAct/BioGRID) [PMID 26186194, 28514442, 33961781]; HBA2 (IntAct/BioGRID) [PMID 26186194, 28514442, 33961781]; HBB (IntAct/BioGRID) [PMID 26186194, 28514442, 33961781]; LTBP2 (BioGRID) [PMID 33961781]; MAPT (IntAct) [PMID 35063084]; NTAQ1 (IntAct/BioGRID) [PMID 32296183]; RIGI (BioGRID) [PMID 32513696]; SELENOO (IntAct/BioGRID) [PMID 26186194, 28514442, 33961781]; TNNT3 (IntAct/BioGRID) [PMID 26186194, 28514442, 33961781]; TRIM11 (IntAct/BioGRID) [PMID 26186194, 28514442, 33961781]; UBE2E2 (IntAct/BioGRID) [PMID 32296183]; UBE2E3 (IntAct/BioGRID) [PMID 32296183]; ZRANB1 (BioGRID) [PMID 35944360].